microRNA set: STK10
Species: Homo sapiens
Database: miEAA, miRTarBase mature

microRNAs (21):
- hsa-miR-1225-3p
- hsa-miR-1233-3p
- hsa-miR-1255a
- hsa-miR-1255b-5p
- hsa-miR-214-3p
- hsa-miR-302c-3p
- hsa-miR-3617-3p
- hsa-miR-3619-5p
- hsa-miR-365a-5p
- hsa-miR-365b-5p
- hsa-miR-3940-3p
- hsa-miR-4291
- hsa-miR-4519
- hsa-miR-4652-5p
- hsa-miR-484
- hsa-miR-520f-3p
- hsa-miR-6512-3p
- hsa-miR-6720-5p
- hsa-miR-6849-3p
- hsa-miR-761
- hsa-miR-922
